positive regulation of protein serine/threonine kinase activity
Macaca mulatta, Gene Ontology annotations

Any process that increases the rate, frequency, or extent of protein serine/threonine kinase activity.

Identifier: GO:0071902
Parent terms: is a positive regulation of protein kinase activity; is a regulation of protein serine/threonine kinase activity
Aspect: biological process
Evidence codes: ISS sequence or structural similarity

Genes annotated directly (1):
- HMGA2 (high mobility group AT-hook 2): involved in, ISS (has input DNA-dependent protein kinase complex; part of regulation of double-strand break repair via nonhomologous end joining)
